microRNA set: positive regulation of T cell activation
Species: Mus musculus
Database: miEAA, miRPathDB GO Biological process mature

microRNAs (6):
- mmu-miR-378a-3p
- mmu-miR-152-3p
- mmu-miR-1960
- mmu-miR-148a-3p
- mmu-miR-509-5p
- mmu-miR-148b-3p
